PMC5987482-12864 2018 4810 MOESM3 ESM.xlsx-Intersection UP-Additional File 3 Table S3 Gene Enrichment Analysis Of DEGs From The CCHCR1 Cell Lines Based On RNAseq
Homo sapiens, Enrichr library Rummagene signatures

Study: PMC5987482
Set type: gene sets mined from supplementary tables of open-access papers
Resource: https://rummagene.com/

Labelled up (156):
ABHD17A, ABTB2, ADAP1, ADCK1, AIPL1, ANKDD1A, ARG2, BARX2, BRIX1, BRME1, BRSK1, CC2D2B, CCT5, CD44, CDC123, CERS1, CNTN1, CPNE9, CTSO, CYB561D1, DDX41, DGKQ, DLX1, DNAAF6, DOHH,
DPF1, DYNLL2, E2F8, ENPP6, EPB41L4A, ETV4, FAM120C, FAM124A, FGL2, FRS3, GCC1, GEMIN2, GHR, GLB1L, GSDMD, HCAR1, IKZF5, IMPDH2, INHBE, ITGAL, KCNJ14, KCNQ2, KLB, KLF10, KLHL28,
KRTAP19-3, LILRA1, LILRA2, LILRA3, LILRA4, LILRA6, LILRB1, LILRB2, LILRB5, LRP5, LRRC37A, LRRC37A2, LRRC37A3, LRRC37B, LRRC45, LTB4R, MAP1A, MAPKAPK3, MCAT, MED15, MED25, MINK1, MVK, NAGPA, NAP1L2,
NECTIN4, NGDN, NUPR1, OXCT1, PACRGL, PAK5, PALM2AKAP2, PCDH11X, PCDH11Y, PCOLCE, PDSS2, PELI3, PES1, PLCB3, PLXNC1, PNPT1, POU5F1, POU5F1B, PPID, PRKAG2, PRKCD, PSTK, PTAFR, PTCH2, PWWP3B,
RAPGEFL1, RAVER1, RBM3, RCN3, RFX1, RFXANK, RHOJ, RPUSD4, S100A7, S100A7A, S100A7P3, SERHL, SERHL2, SH3PXD2B, SIK1, SLC13A4, SLC14A1, SLC25A34, SLC26A4, SLC2A4, SLC39A1, SLC45A3, SNCG, SNTB1, SNU13,
SPSB4, SRM, STK10, SYDE2, THEM6, TIGD2, TMEM150A, TMEM191B, TMEM191C, TMPPE, TNR, TPPP, TRIM72, TSPAN2, TVP23A, UBALD1, UTP15, VDR, VN1R2, VN1R3, VSNL1, WDR73, WT1, ZBTB17, ZFHX2,
ZNF169, ZNF335, ZNF408, ZNF420, ZNF777, ZP3
